Compound: Nebivolol
Species: Homo sapiens
Database: DSigDB
Evidence: text mining of abstracts

Genes named with it (10):
- SHBG (sex hormone binding globulin): PMID 21045724, 22421631, 24059690, 24126713, 21297499
- DECR1 (2,4-dienoyl-CoA reductase 1): PMID 20110666, 20176997, 24074014, 23395155, 22447938, 23608227
- IL6 (interleukin 6): PMID 20360618, 20376076, 23018345, 23018345, 22916250, 22698960
- SLC7A1 (solute carrier family 7 member 1): PMID 20935430, 23871717, 22226906, 23608227, 21720265, 20411618
- AGT (angiotensinogen): PMID 23680668, 24139833, 22895019, 20110666, 23263161, 22447938
- SERPINB2 (serpin family B member 2): PMID 24818626, 24818626, 22353614, 21720265, 21720265, 20411618
- INS (insulin): PMID 21640361, 20141425, 20176997, 22353614, 21177830, 24161401
- HSD17B4 (hydroxysteroid 17-beta dehydrogenase 4): PMID 22421631, 24059690, 24126713, 21297499, 23815535, 23551727
- ACE (angiotensin I converting enzyme): PMID 21499710, 23519546, 22238982, 24986000, 24139833, 22895019
- EDN1 (endothelin 1): PMID 21499710, 24877590, 23479989, 23479989, 23263161, 23263161
